KRT35 (Homo sapiens): relations recorded in MSigDB transcription factor motif sets

KRT35 has its expression controlled by HNF4A; KLF12; LEF1; MEIS1.